# transmembrane transport from lysosomal lumen to cytosol

Organism: Homo sapiens
Source: Gene Ontology annotations
Aspect: biological process
Evidence codes: IMP mutant phenotype

The directed movement of a solute from the lysosomal lumen across the lysosomal membrane and into the cytosol.

Genes annotated directly (1):
- SLC45A1 (solute carrier family 45 member 1): involved in, IMP PMID:41576950

Further genes annotated to more specific terms (1):
- MFSD1 (major facilitator superfamily domain containing 1)

Identifier: GO:0170063
Synonyms: export from lysosome lumen to cytosol
Parent terms: is a lysosomal transport; is a vacuolar transmembrane transport
Child terms with annotated genes: dipeptide transmembrane transport from lysosomal lumen to cytosol (1)
